Organism: Homo sapiens
Source: Enrichr library Virus-Host PPI P-HIPSTer 2020
Set type: human proteins that interact, or are predicted to interact, with a virus or viral protein
Resource: http://phipster.org/

Genes (11):
SPTAN1, CDK2, STAT3, NPM1, CUL3, CSNK2A1, GRB2, CUL1, APP, YWHAZ, TP53

Gene list: Human rhinovirus A41 3D (polymerase)
